Organism: Homo sapiens
Source: RegNetwork

Targets (1):
- SIRT2 (sirtuin 2)

Regulator: SP140 (SP140 nuclear body protein)
